# TPRX1 (tetrapeptide repeat homeobox 1)

Organism: Homo sapiens
Source: ChEA3 tissue library, urinary
Content: genes co-expressed with the factor in samples of this tissue

Co-expressed genes (300):
RP11-68E19.1 OR4A14P TRIM67 PACRGL EXOC7P1 MYT1L RP11-624J6.2 RP11-208P4.1 GRAMD4P7 USP26 FAM9B OR4F17 OR4F13P ACTR3BP2 GSG1 RP11-74M13.4 TMPRSS12 RP11-526D8.7 ANKRD30B GRAMD4P3 PPP1R26P2 RP11-313I2.5 RP11-153M7.3 HERC2P8 HERC2P5
ASMT RP11-56P9.10 ACBD7 USP17L9P METTL15P3 RP1-274L7.4 XKR9 U82695.5 ZFRP1 ARHGAP22 PCDH11Y ADAM3A AC152010.1 GDPD4 GLIPR1L2 C4orf36 RP11-107P7.6 OR8H1 RP11-497J7.4 OR7E94P RP11-153I24.5 LDHBP1 CTC-539A10.7 CBLL2 TEX28
CEACAM22P GYG2P1 LDHAL6CP OR51F2 RP11-189G24.2 TRIM51HP OR5D17P MAP1LC3C CLLU1 PDZD9 ROPN1 HTR5A MEFV EYS RP11-560L11.1 AC008565.1 MED9 FLACC1 PPP1R26P3 SLIRP-OT1 CFAP54 NWD1 PRORY DDX53 WDR64
IHO1 RP11-566K19.12 DPY19L2P2 SAGE4P CYSLTR1 CNGA2 RP11-15G8.1 ZP2 AC116050.1 NPFFR1 TBC1D8B USH2A IL23R OR5AK3P PRR19 VWC2 HTN3 ELOCP33 IMPG2 TTC16 MORC4 DNAH9 USP17L22 AGBL1 KLHL34
MGAT4C CHRNB4 SCN10A ADAM30 RP5-1000K24.2 AC007163.1 RP4-673D20.3 ELL2P4 RP11-203I2.2 AC010886.2 RP11-10O17.1 REDIC1 OR4C2P SPC25 OR5T1 FAM47DP SLC4A8 RP11-25C15.1 DYDC1 RP11-231P20.6 TOGARAM2 NXF4 SYCP1 RBP3 ZG16
RP11-111A24.2 BBS5 AC008132.13 ITIH6 GABRG3 CH17-164J11.1 PRLHR WTAPP1 RBMXL3 DNTTIP2 RP11-455G16.1 NOS2P3 TPD52L3 ANKRD66 PGM5P2 RPL29P25 FAM186A PARP15 HTRA4 HTN1 POU5F1B COL28A1 PRAMEF29P OR5D2P RP11-460G11.2
RP5-828K20.1 NLRP2B CHIAP2 SLC9A4 DDX11L1 OPN1MW3 RP1-272E8.2 TRIM64DP FAM231C ZKSCAN3 SLC22A20P TCTN1 CACNA1E SLC9A3P3 TMEM212 CTB-134H23.3 RP11-402K9.1 ASB3 OR8K2P OR4A21P RP11-307A17.2 OTOG GPR26 KYNUP1 LRRTM4
FTO RP11-358N4.6 AE000660.4 PRAMENP RDH16 PRSS40A GUSBP5 DCDC1 SPINK9 FAM9C GABRA6 USP33 TYR SLCO1A2 SLC26A8 XAGE5 FREM3 RP11-111M22.2 GOLGA6D RASGRP4 RP11-308D16.2 PABIR3 PCDHA4 BCL2L15 KCNE4
ADAMTSL3 DNM1P34 ANKUB1 AGBL4 OLA1P3 OR7D2 SULT1B1 GOLGA6L22 RP11-809N15.3 SULT1C5P COL20A1 ZNF665 FGD5P1 HNRNPA1P40 RP11-241F15.3 GHC-1077H7.2 MOBP RP11-169L17.3 STK31 CSTL1 RP11-310N16.1 AL023875.1 RP11-98P2.1 GRM4 TMEM182
GNRHR2 WHAMMP2 CCT6B C8orf34 USP17L6P PSG6 ADGRG4 RNF222 PCARE OTUD6A TCF23 AADACL3 BRS3 TET1P1 KIAA2012 AC017081.1 AC017081.3 KLRD1 BLOC1S6 B3GNT6 TRIM64B GOLGA6A ZNF843 PDE6A OPHN1
SSBP2 NUTM2F PCDHA9 TRIM51EP CRYBB2P1 GOLGA8G RP11-14I2.2 LIPT1 TEX13D OR51F3P SLC24A4 REXO1L1P MAGEB18 CFAP299 GALR1 TUBB8P10 RBM22P6 AC008072.1 ANKRD20A8P CFAP107 ZNF684 RGS8 TVP23A RP11-75A9.1 MAS1
SV2C PHKBP1 TOPORSLP KIR3DX1 LDLRAD1 RP4-551E13.2 KRT42P RP11-266L9.1 RP11-58E21.1 CTCFL SEC14L5 OR2H1 SAGE3P LINC02898 RP1-34L19.1 GRIN2B WDPCP ZNF788P CSMD2 RP11-1081L13.3 SEC14L3 AF111168.1 LRRC2 CREG2 LGI1
